Organism: Saccharomyces cerevisiae S288C
Source: Gene Ontology annotations
Aspect: cellular component
Evidence codes: IDA direct assay; IPI physical interaction

Genes annotated directly (4):
- CHD1 (chromatin-remodeling ATPase CHD1): located in, IDA PMID:17259992
- GRC3 (polynucleotide 5'-hydroxyl-kinase): located in, IPI with RDN37-1 PMID:20814424; IPI with RDN37-2 PMID:20814424
- ISW1 (chromatin-remodeling ATPase ISW1): located in, IDA PMID:17259992
- RIO1 (protein kinase RIO1): located in, IDA PMID:25851096

Complexes and other annotated entities (1):
- Nuclear condensin complex: located in, IDA PMID:10811823

GO term: nucleolar chromatin
The portion of nuclear chromatin associated with the nucleolus; includes the DNA encoding the ribosomal RNA.
Identifier: GO:0030874
Parent terms: is a chromatin; part of nuclear chromosome; part of nucleolus
